PD184096
Homo sapiens, Probes & Drugs

Targets (17):
- PDE1B (phosphodiesterase 1B): biochemical pActivity 4.89
- HTT (huntingtin): biochemical pActivity 4.95
- KMT2A (lysine methyltransferase 2A): biochemical pActivity 4.45
- MEN1 (menin 1): biochemical pActivity 4.45
- LMNA (lamin A/C): biochemical pActivity 4.7
- PDE4B (phosphodiesterase 4B): biochemical pActivity 5.12
- PDE5A (phosphodiesterase 5A): biochemical pActivity 6.14
- PDE4A (phosphodiesterase 4A): biochemical pActivity 5.12
- PDE4C (phosphodiesterase 4C): biochemical pActivity 5.12
- PDE1A (phosphodiesterase 1A): biochemical pActivity 4.89
- GBA1 (glucosylceramidase beta 1): biochemical pActivity 5.08
- KDM4E (lysine demethylase 4E): biochemical pActivity 4.5
- PDE2A (phosphodiesterase 2A): biochemical pActivity 4.68
- MAPT (microtubule associated protein tau): biochemical pActivity 4.62
- RORC (RAR related orphan receptor C): biochemical pActivity 4.55
- ALDH1A1 (aldehyde dehydrogenase 1 family member A1): biochemical pActivity 4.5
- PDE4D (phosphodiesterase 4D): biochemical pActivity 5.12
